Disease: long QT syndrome 8
Species: Xenopus laevis
Database: Alliance of Genome Resources disease annotations
Description: A long QT syndrome characterized by a prolonged QT interval and polymorphic ventricular tachycardia (torsades de pointes) that has material basis in heterozygous mutation in the CACNA1C gene on chromosome 12p13.33.
Identifier: DOID:0110649
Synonyms: LQT8
Parent terms: is a autosomal dominant disease; is a long QT syndrome
Evidence codes: IEA electronic annotation

Associated genes (2):
- cacna1c.L (calcium channel, voltage-dependent, L type, alpha 1C subunit L homeolog): implicated via orthology, IEA based on CACNA1C (Hsa)
- cacna1c.S (calcium channel, voltage-dependent, L type, alpha 1C subunit S homeolog): implicated via orthology, IEA based on CACNA1C (Hsa)
